Relations of Homo sapiens M6PR in MSigDB transcription factor motif sets, through Pathway Commons

M6PR has its expression controlled by ETS2; HOXA4; ITGAL; MAZ; ZEB1.